# pseudohypoaldosteronism

Organism: Homo sapiens
Source: Harmonizome dataset DISEASES Text-mining Gene-Disease Association Evidence Scores
Set type: disease
Association: gene-disease associations from automated text-mining of biomedical literature
Measurement: association by text-mining

Genes (79):
WNK4, SCNN1G, WNK1, SCNN1A, NR3C2, KLHL3, SCNN1B, KCNJ1, CUL3, REN, SLC12A3, WNK3, OXSR1, SGK1, NEDD4, ASIC2, WNK2, CLCNKB, SYTL5, UBE2S, EGF, KLHL2, FXYD2, TLK2, PRSS8,
SLC12A7, KCNMA1, KCNK1, KCNK5, LHX8, UBE2K, NEDD4L, CYP11B2, CASR, SLC12A1, SLC4A4, LGR4, CA12, STK25, CLDN8, TMPRSS3, ABCC9, KCNK6, DNAH8, SLC12A6, PRP4K, TMPRSS4, SHD, TLK1, SLC26A6,
TRPM6, DCT, MAP4K5, CFTR, STK4, STYK1, KCNK2, PRKN, NR3C1, PRKD3, PLK4, SLC9A3, SLK, HSD11B2, AQP2, NDRG2, TRPV5, UNC13D, AGT, KCNJ12, PTER, TRPC3, HCK, RAB27A, CA2,
TRPV6, MARK2, POMC, ADD1
